Set: negative regulation of macrophage derived foam cell differentiation
Species: Homo sapiens
Database: Harmonizome dataset GO Biological Process Annotations
Description: Any process that decreases the rate, frequency or extent of macrophage derived foam cell differentiation. Macrophage derived foam cell differentiation is the process in which a macrophage acquires the specialized features of a foam cell. A foam cell is a type of cell containing lipids in small vacuoles and typically seen in atherosclerotic lesions, as well as other conditions. (Gene Ontology, GO_0010745)
Link: http://amigo.geneontology.org/amigo/term/GO:0010745
Set type: biological process
Association: gene-biological process associations from curated gene annotations
Measurement: association by literature curation

Genes (13):
CRP, NR1H3, ABCG1, NR1H2, ITGB3, PPARG, PPARA, ABCA5, NFKBIA, ADIPOQ, ITGAV, CETP, ABCA1
